RUNX3 (part 4 of 4)
Homo sapiens, Harmonizome dataset ENCODE Transcription Factor Targets

runt-related transcription factor 3. This gene encodes a member of the runt domain-containing family of transcription factors. A heterodimer of this protein and a beta subunit forms a complex that binds to the core DNA sequence 5'-PYGPYGGT-3' found in a number of enhancers and promoters, and can either activate or suppress transcription. It also interacts with other transcription factors. It functions as a tumor suppressor, and the gene is frequently deleted or transcriptionally silenced in cancer. Multiple transcript variants encoding different isoforms have been found for this gene. [provided by RefSeq, Jul 2008] (NCBI Entrez Gene Database, 864)

Link: http://www.ncbi.nlm.nih.gov/gene/864
Set type: transcription factor
Association: target gene-transcription factor associations by binding of transcription factor near transcription start site of gene
Measurement: transcription factor DNA-binding by ChIP-seq

Genes, continued:
CTNNB1, DCLRE1C, GAS2, SMARCD2, PEA15, CRTC3, RPS6KB2, MIR1304, AFDN-DT, RNPEP, CHIC2, RPL36AL, DHTKD1, SMC4, MON1B, RPL38, TCAIM, CDK20, FN3KRP, C11orf40, PSMA3-AS1, CD74, CHKA, C21orf91, EIF4EBP3,
GTPBP1, FECH, DRAM2, CTRB1, BORCS7-ASMT, DRC8, DAGLB, MIR3193, SLC25A4, GNG4, LOC391322, DRC7, STX16, TBCEL, HAUS4, MORF4L1, ACER3, MXRA7, GNPDA1, SLC25A17, BGLAP, DDX6, KIAA0930, ARPC1A, GPR176,
DMXL1, RAB38, SLFN11, TBCA, SPTBN5, SELENOF, CFAP77, PRMT2, AGPAT3, MED6, PIGC, KLHL10, GNPAT, PDCD6, SS18, ARPC4-TTLL3, LIN54, NUF2, NDUFAF7, LMNB2, RTN4RL2, PLA2G4C, PDXK, NRP1, BBLN,
PITRM1, HNRNPA3, PACRGL, SLC17A9, STX16-NPEPL1, RAB8A, CCT6A3P, PSMB2, KDM4A, COLCA1, MIR3928, SLC23A1, MVB12A, RANBP2, PHLDA2, OXTR, PTAR1, VPS35L, IGSF6, SNORD81, PPP1R3G, SAMD9L, CD22, NHLRC2, SLC15A4,
EIF1B, MIR3178, DHRS7B, SURF1, DCAF13, CEPT1, CCP110, ENSA, DHX33, ABHD5, RAD50, NAGK, SNORA7A, PHF1, ISOC1, PSCA, MIRLET7F1, ETFB, EPSTI1, LOC100507346, SCLY, PDCD2, RAPGEF5, MKNK2, CDK9,
CBLL1, PABIR1, BRF2, LOC100507472, RNF103, DYNLL1, ERGIC2, CD274, CACNA1S, NIPSNAP1, BTBD10, CDK2, SNTA1, EIF4G3, EPN2, FTX, SLC17A5, SIVA1, CLSPN, HACL1, SCARNA17, CDC42SE2, OVCH1, PFKM, INPP5B,
GTF3C4, QPCT, ARL1, NGEF, AARS1, PHIP, INVS, EML5, CLC, MYO3B, GRAMD2B, MRPS31, BORCS8-MEF2B, IFT43, ENPP3, ANAPC7, MIX23, RTF1, MAL2, INSC, LINC00184, NR3C2, GTF2IRD2B, EPOR, PARD6B,
SERF2, ROPN1L, CYP26C1, KAZN, AFF3, ENPP4, PARK7, DEDD2, KMO, ALG1, ARHGEF12, CENPO, EXOSC5, DDX54, ANKRD11, MYORG, LRRC8B, CFAP70, PGM2, AKAP13, FAM20B, PPAN-P2RY11, ST6GAL1, DORIP1, THAP3,
LIG3, MS4A6A, PARP15, LPAR2, KIAA0232, PATJ, GGACT, TFDP2, LSM14A, INTS6L, CHAC2, BUB3, FCMR, GIMAP6, SCAP, SCAMP3, DNPEP, HMGCL, MIR24-2, RILPL1, ADHFE1, SRRM2, SAR1B, DNMBP, MRPL49,
KDM7A, LMO3, ADARB2, HES1, KLHDC10, MPDU1, LINC01963, NICOL1, SGSH, CYB5R1, ALOX15P1, STK4, MCM2, POFUT1, PTTG1, MTHFS, LSM6, PABIR2, CTR9, ADGRA2, STAT5B, TBC1D8, CWC15, MYL5, BMP6,
LOC339807, DNAJB6, KIAA0319L, SNRNP200, LZTR1, PFDN2, ELOVL5, SNORD1A, FPGS, DOC2GP, IGF1, RHNO1, RUFY1, ERICH5, HNRNPH3, KIF18A, MYBL2, PSPH, DYNLRB2, BIRC2, IL4, MCM3, DNASE1L3, FKBP14, ABCD3,
SUCO, RTL10, LOC100129361, DISP1, HLA-H, LOC729970, MTHFD2, LATS2, MAT2B, EIF4B, SPAG16, PROSER1, SHPRH, SMU1, FBXO28, BAZ1B, SNORD43, DONSON, CFAP184, TDP1, RASGRP2, BARD1, STK38L, CACNB4, FBXO16,
PIGW, SYT7, NT5DC2, PLSCR1, LINC00173, CTIF, MARVELD2, GPD1, HES3, LSP1, DCAF8, IDH3A, MAML3, CUTC, FSD1, COL4A3, MIR3648-1, DIS3L, TANGO2, RAB5C, MIR611, ALDH6A1, DOCK8-AS1, LXN, RPL24,
TBX21, SLC25A15, DNAJC16, PPARGC1B, BAG3, CEP89, CCDC152, LARP7, SERPINA1, CTSC, P2RY14, PSMD7, SH3RF3, C16orf89, SLC2A12, PACS2, NAB2, PEX7, KIF27, H4C12, SDSL, RSL1D1, GPR88, MIR532, SDF4,
ADNP, RSBN1L, POLR2J3, DDX28, BCL2L2, NFRKB, LOC100287036, CUX1, CDK5R2, LCOR, CENPU, ANKRD13D, LOC285847, HNRNPA1P10, BCL2L12, DHRS4-AS1, BCL6, DCAF16, ECPAS, ALDH9A1, LOC286359, ACAD11, CAPN10, PPP3R1, EDA2R,
PTBP1, NSUN7, CCAR2, CTTNBP2NL, SMYD4, IDE, IGF1R, SUV39H2, DTX3L, NUP160, FAM50B, BIVM, LOC152225, CD81, KMT5B, OGDHL, SETD4, RUSC1, ISLR2, ISCU, CAMK2D, COMT, PRL, PPCDC, ODF2L,
SIT1, RPL35, INTS11, MIR3202-1, KIF17, BEST4, OR2L13, NKIRAS2, SIPA1, RING1, CXCL11, KIFC2, OR9A4, MARS2, FBXO9, DEF8, ARMC8, COG2, EIF3K, MYL12A, NUB1, RFX1, PTGES2, PAXX, H3C3,
ADAM19, ARFRP1, ANKEF1, BBS12, IL6ST, ARHGAP17, CSAD, SKIDA1, NAPEPLD, PLPP3, C17orf75, P4HB, PAWR, ST20-MTHFS, SULT1C4, NEXN, MOSPD3, NKAP, SLC25A5-AS1, HDDC2, SMIM12, PPIE, BRI3BP, HCN3, EPHA6,
MAP10, ASXL1, FNIP1, POLD4, LGALS8-AS1, BTN3A1, FAM111A, NFKB1, AQR, SKIL, LOC100132111, PABPC1, CARMIL2, ANKRD52, NMRAL1, PMS2P1, RDH11, RPP14, HABP4, FAM177A1, LRRC56, EPB41, RALGAPA1, CDKN3, CLDND1,
REXO1, COPS8, RNF24, AMPD2, LOC100287015, GDPD1, SNORD42B, NUP37, SCGB1C1, EID3, CCDC106, IFTAP, FAM218A, MBOAT7, MRPL46, SLC30A9, TEX264, PGM1, SLC2A3, RPL19, LOC727710, PAOX, SLC29A2, SCMH1, SLIRP-OT1,
MIIP, KPNB1, MAFA, HEXIM1, NFIC, RPGR, PTPN1, PTCH2, COP1, SNORA26, MRNIP, NACA, EDDM3B, MIR128-1, CCDC88C, ABCC10, DHX36, MOB2, LSG1, ADPRH, HSPB6, FLJ21408, PLD4, ACSS2, SMARCB1,
CEP131, FIG4, FGFR1, COPS2, SBK1, HAX1, FBXL13, BLOC1S3, DECR1, LOC100505782, PCGF2, SLC25A23, NR4A2, SUZ12P1, AGL, SNORD104, QTRT1, HYCC1, CXXC1, CCNQP1, PRC1, SNORD29, IFT140, KRTAP21-3, PC,
MGAT5, IPO9, KDM1A, MEF2D, ANKRD10, GSE1, TNFRSF10A-DT, FOXC1, ACSF3, SPEF1, CDRT15P3, GCLM, PPARA, SMIM15, RPS27, CRY2, SNX11, PHETA2, RCBTB2, SFT2D1, GOLGA8A, SNRNP40, PMS2P3, SEMA4B, SNORD50A,
MAP4K1, LOC154761, CEP57, BBX, SWAP70, ITM2C, THUMPD1, EDN1, DNAJB4, ADAMTS13, MAN2B1, CPT1C, ELAPOR2, ARRDC1, GLUD1, FAM151A, CSRNP2, NFS1, BLVRA, CSTB, SF3A3, SRSF9, FYN, CENATAC, PLEKHG7,
MIR124-3, SP3, DEPDC4, CCDC102B, CDC20, SGCE, CLNK, BIRC3, PDZD7, RIPK2, KIF3B, IFT38, SLC35G1, PLEKHF2, PHPT1, DNAJC24, RAB5IF, PIH1D1, SYVN1, ANG, TEAD2, RITA1, MBTD1, SURF2, DENND6B,
SLC48A1, OFD1, ARPP19, DNAJC2, GLYATL2, LAX1, SASH3, PPME1, C3orf80, SEC13, RPL27A, PRPF39, IQCB1, PET100, ANAPC13, REC8, RYBP, RIOX1, RNF11, HSF5, CACNB3, SLC9B2, FXYD2, CHRNA6, LOC100134368,
ARTN, SLC66A3, DDIAS, LOC100128682, AMOT, MFN2, CHCHD6, HNRNPA1L2, FYRD1, SLC25A39, MRPL43, RND1, DZIP3, AP4E1, SRSF1, IRF3, AP2M1, TAF1B, SPC25, RBM41, NRAS, BCL6B, NIPA1, PPP2R3B, PAX6-AS1,
SRRD, RBAK, HMHB1, CTSH, SIRT6, GTF2F2, SCRIB, CD46, RPS25, SNORA40, GLIPR1L1, PTPN22, PSMD11, MAPKAP1, SAMD15, SCAI, PDE1B, RPL22, TEFM, TAF5, ILDR1, NGDN, ADCK1, FIGNL1, POGZ,
DYNLT2, TBC1D7, ARHGAP27, P4HA2, MRPS7, LINC02389, GPATCH4, MCM3AP-AS1, SLC4A8, FAM13B, BCL11A, TERC, HOOK2, SHOC2, MYO5B, SLC5A6, GCFC2, PTS, TMT1B, EXOC5, IFNAR1, P2RX6P, ADD3, SNHG8, PQBP1,
MTMR4, CYB561, GMPPB, MIR3153, GHITM, LRCH3, HBEGF, HNRNPUL2, PRPF8, R3HDM1, PPIL2, PFN1, CHSY1, NPPA-AS1, LOC256880, NDUFB2, GNA15, PRKD2, GPR132, SRSF3, CXCR5, RNF139, LINC02877, EIF3F, PPP2R5D,
BRD3OS, LOC285074, RRP15, SNORA25, SLC19A1, OGG1, ARL2-SNX15, MIR4754, SLC2A4RG, B3GNT7, POLDIP2, REV1, SNORA12, TENT5C, RBM25, SNORD35B, RFXANK, LIPT1, CCM2, TAF1, CDKN2B, SAMD12, RRM1, KTN1-AS1, KIF13A,
CLIP1, CRTC1, SAFB2, CDCA3, PPAN, ANKRD40, MFNG, PALD1, RBSN, MIR4513, CNPY4, HNRNPM, SLC16A14, MEF2B, NUP205, IFNG, BBC3, HDGFL2, IGFLR1, OGFRL1, GLB1L3, NID1, EXPH5, DXO, SLC27A5,
C14orf93, RPL3, GTPBP8, AVEN, NDUFA12, BTN3A2, NDUFB6, EIF1, C16orf95, MTRFR, SNORD16, TCP11L1, PCBP4, SEC11A, SMARCE1, RRAS, LYPLA1, PNKD, FAM131C, SEC16A, MOAP1, MAP9, SUPV3L1, GTPBP4, HYAL2,
RAB11A, KLF13, ANKMY2, DEDD, SNHG11, MFSD2A, CCDC71L, CHRAC1, ELP2, CD38, SEC23A, PMFBP1, SNORD68, PCED1B, SMG7-AS1, APP, EXTL3, DDB1, BRPF3, DDX23, HNRNPA1, NSUN3, RNF7, SLAMF7, COG3,
POMK, SLC7A4, EMC7, CTCF, RNASET2, EIF2AK1, HCG18, CLIC3, PCNX3, DNTTIP1, CERCAM, FA2H, CNPY2, NDUFS1, SCYL2, ARL8A, PPP1R15A, HSD3B7, GPR157, BCOR, DAAM1, KLHDC1, KIF14, DCTN2, TATDN2,
ANKRD16, SLC35A4, ANKRD36, MDH1B, CEP57L1, PMF1-BGLAP, GPR55, SLC66A1, PDSS2, NKTR, SLC37A4, OR1F2P, ATP6V1G1, MGMT, PIH1D2, SAPCD2, GATAD1, DDX27, MAD2L1, FLJ13224, MEAF6, ARMCX3, ESS2, NOL6, KANSL1L,
SNORA17A, DIPK1A, RANBP1, HP1BP3, ARIH2, MYBL1, GFM2, NCAPG2, FGR, ETF1, PRND, LGALS9, ETV5, GALNT4, ST8SIA1, CXCR1, CEP76, DNMT3A, SLC39A8, LOC652276, SCARF1, LOC344967, SCNN1G, KGD4, NUCKS1,
IFT172, AIRIM, ECE2, CD55, ATP13A1, PEX16, AP5M1, CEACAM3, FBXL14, THAP7-AS1, SMAD5, RNF31, CHPT1, LYSMD3, MMP9, STRBP, SNX2, LSM1, FBXL19, DTX4, SEC22C, DPH5, NIN, POP7, EDN2,
MIR4672, ATF7, IL10, IRF2BP1, HIVEP3, ARPC5, INO80D, LVRN, SFXN2, OAZ1, ABR, JPX, SNORD110, NAPA, ALG5, C2CD2, MIR23AHG, STX12, FLT3LG, RAB4B, MDP1, BMPR1A, NPC1, JHY, FLT1,
PRPF40B, NR6A1, LRRC24, PRR7, CHLSN, CHPF2, CHST7, LOC100294362, IL10RB, MGAT3, DLEU2, AIMP1, NAA25, PNPLA1, CCDC186, SNORD12B, MPO, ENO1-AS1, DNAI7, ARHGAP27P1, PPP1R27, GNPDA2, PPOX, CLTC, TAL1,
NIPSNAP2, CTU2, PIN4, MIR638, SPATA32, CPEB3, PIDD1, POLR3C, PRNP, LONP1, PPM1K, POLR2A, RPUSD2, ATXN2, RNF125, TAOK3, EPHX3, ASAP1, MRM3, ACADS, ATRIP, SLC7A11, RPS15, ACAP2, JMJD6,
CD320, KDM4C, RTBDN, MED11, CAMK1, SLC1A5, RPUSD3, GLIS3, KANK2, ELOA, IFNGR1, FBXW2, PPP4R3B, ST8SIA4, MIR429, FGFBP3, GOLGA3, BCAS4, CD19, COQ4, MRFAP1L1, SNORD72, CDKL3, HSCB, FASTKD1,
RABGAP1L, MECOM, AARSD1, PRORSD1P, ARL14, AFF1, LOC728323, IGF2, CFAP263, BAIAP2, PSMA5, SDR39U1, RRP9, AXL, ALKBH8, SYDE2, SLC9A7, FMO4, NPTN, MXRA8, EXOSC1, MAFG, SCAF4, GALE, MESP1,
PDRG1, MGC12916, TAGLN2, RILPL2, MRPL45P2, ROCK2, MICOS10, MOGS, MTTP, KLHL7, MAN1C1, CHRNE, LINC00265, CD79A, CD69, CLU, FOSL2, KLF2, MIR941-2, LOC100289230, PIAS4, RNF19B, FNDC11, PPP4R1, SLFN5,
CPT1B, RFX2, LILRA4, LOC100507053, MZB1, PSEN2, INTS6, RAC1, CST9, EMG1, PIGB, RRN3, LOC646938, DHX30, ERI2, SMAD3, SHF, LBH, MLC1, RGS9, GBP6, RPAP3, KCTD7, TGS1, GNAI1,
NBAS, CLECL1, CLDND2, CISD2, MIR7-3, PNO1, GALNT7, PKIA, SFSWAP, MYO16, KLHL11, SOAT1, NOP14-AS1, DNAJB14, GAMT, FAM120AOS, MMAA, LCP1, GNAI3, MAPK3, SMARCA4, PARP14, LOC100130691, IL2RG, RBM28,
SLC35D2, CORO7, TGIF2-RAB5IF, THAP6, MTG1, SAFB, RCN3, NOL12, MCEMP1, MRPS18C, BATF2, GNG3, DAP3, SFI1, JAZF1-AS1, LORICRIN, BBS10, SMUG1, SCRN3, EEF1AKMT1, LRSAM1, ATP2A2, CENPB, SLC25A43, ACTR2,
LOC100505715, KDM5A, STX11, LCP2, CX3CL1, PXYLP1, MIMS1, CWC27, KRAS, CAGE1, PSORS1C2, PRDX1, LSM5, DOK3, DARS1, CYP1A1, ODAD3, TDRKH, LOC257396, DIXDC1, EPHA10, RTKN, ESAM, RAB4B-EGLN2, EDC4,
HSPH1, MICALL2, SLC25A37, KLHL26, ATP5F1D, GCNT2, DLEU1, OAS3, HHEX, NUAK2, MSRA, MIR4466, CDC14A, SNAPC1, PPP2R1A, DPM2, ZFTA, EIF2S2, EEF1E1, HPSE2, CDC42EP1, SND1, CARINH, HASPIN, KCNC4,
SPAG1, BASP1, GPR160, SANBR, ITGAX, GIMAP8, FGF18, EPHB1, GTF2B, PRDX3, BTK, ALDH3A2, BCL2L1, ORC2, SAP30, CASS4, NOP14, GOLIM4, MRPS25, SLF2, WASHC3, LRRC23, EYA1, PEX14, CASD1,
EEF1A1, MINDY3, CELF6, GGCT, LIMK1, PSMD13, CLYBL, SUGP1, NDUFB9, GABPB2, PRPF3, HSPB9, SLMAP, TBCB, B3GAT2, MIR3714, LZIC, KIAA1328, GPX1, NAT14, CDH24, GNB1, KCNC3, DLEC1, COA6,
CEP120, SNORD54, CAPN1, KYAT1, C11orf71, ANTXR2, NGFR, LOC100270746, CHD6, ABCA15P, DUSP2, ACSL5, ERF, IL27RA, BMP2K, KLHL32, RPL12, SSH1, GTSF1, DCBLD2, MAP3K12, GCA, RNF32, PYGM, SPN,
SCN2B, CFL2, NCAPD2, NFATC4, PWWP2A, NIT2, STPG2, ARNT, HDX, TADA2B, CHEK2, SLC9A1, EARS2, COX20, C5orf15, SLC1A4, HOXB4, REEP6, GRK2, METTL18, SSRP1, CFAP53, SCP2D1, COPS7B, ARB2BP,
RPL13AP5, SEPTIN5, KCNG3, FAM24B-CUZD1, CNTRL, NRCAM, DYNC1H1, ATR, IPPK, RFWD3, TCEANC2, DYNC1LI2, H3C7, MAP3K6, GAB2, LSR, PCYOX1, DDX25, MED30, GLI3, BTRC, TESK2, DHRS4, ANGPTL6, AKAP10,
PLD1, RFESD, SLC25A12, SAMD4B, DRC2, THAP8, RTL8C, NKAPP1, CSNK2A1, NFKBIL1, SZT2, MKS1, FGF9, ISCA1, SPHK1, SLC35E3, CPNE4, CDADC1, MAD1L1, ATP5MJ, QPRT, INCENP, BATF3, LMO2, MYBBP1A,
ASAH2B, FAM149B1, TBCD, GTPBP3, EEA1, KDM8, RNF138P1, CCDC9, SNORA9, H2BC21, SLBP, KLKP1, H2AZ2, PGM2L1, SLFN12, CUTA, PYROXD1, CD52, GALM, PARVG, COQ6, PCED1A, REST, SYNCRIP, IKZF2,
DHX57, CELA2A, ANKZF1, NAPB, CAPN14, MBIP, SLC25A35, BBS1, DNA2, CCDC13, RPP30, MCMDC2, LILRB2, SH3YL1, NUDT7, TCF7L2, NAP1L1, CLDN12, FBXO6, ANXA7, MIR492, CYB5D1, SLC25A30, PSMC3, MUTYH,
CCDC163, SLC38A2, SENP1, CENPF, MBLAC1, RRP12, CCNH, NETO2, TAX1BP1, RMI1, F11R, LTBP2, OGFR, JAK2, CHFR, FLII, DNAAF4-CCPG1, FBXO25, RNF213, GPBP1L1, RGS2, SAP30BP, SSB, SCARNA2, GTSF1L,
FAM53C, FBXL20, EIF4EBP1, RNF207, GPKOW, H2BC15, HYI, PAK1, RIMS2, PTGES3, KATNA1, TIGD2, FBXO48, SMS, ELK3, STRN4, SPIRE1, PRIM1, BORA, KIAA0586, APH1B, MRPL37, GLTPD2, MIER2, MIR181A2HG,
HNRNPH2, SLC6A20, INCA1, ARSG, SRSF11, MIR659, MED9, SFMBT1, AP1B1, MND1, LRRC45, EBI3, PCOTH, KLF12, ODC1, PSMC1, FRYL, KLHL28, B3GNT5, TMEM266, ST3GAL2, KCNN4, SYMPK, ST3GAL5, HTR5A,
EML6, CLOCK, PANK1, CEACAM5, ARID3A, SYTL1, RRAGB, PYGB, NARS1, FAHD2A, SAMD9, EMP3, MRPS35, H4C5, TAX1BP3, MGST3, KEAP1, SLC16A6, PON1, ARHGAP29, GAPDH, IZUMO4, SRBD1, C1orf35, PDHX,
AURKB, SH3GLB1, SIRPG, HOTAIRM1, CHML, DBP, ODF1, TALDO1, ABCA7, MTRR, EMC2, PIP5K1B, CCDC144BP, TCF25, FAM89B, PCDH7, TBP, ABITRAM, MEIS1, MSTO1, KANSL3, TRMO, NID2, LOC100507217, NR2C2AP,
INAVA, NSD1, JUNB, ASB16-AS1, TBCE, ANKS3, FCRL4, GTSE1, ATP6V0CP3, SNORD28, CCDC102A, CENPQ, NEGR1, LGR6, NSMCE1, KDELR2, BCL9, LINC01621, MAGEH1, CCNT1, METTL2A, TAPBPL, PARP12, MLXIP, KLHL29,
PIGG, RB1CC1, MYH9, B3GLCT, LY6E, PVT1, CD83, SLC67A1, SETBP1, CDYL2, C19orf47, IDH3B, IRF2BP2, HARS2, MCCC2, SKA1, METTL21A, KHDC4, CDC27, MRPS11, GUCY2D, PSD, FNBP4, APPL2, SHC1,
COQ7, CZIB, LCAT, MIR1539, CUEDC1, DENND10, PPP2R3C, HLA-E, GAS2L3, RUVBL2, DSCR9, FAS-AS1, CBY2, FABP5, GTPBP2, CLIC4, CHST10, MIR589, BTG1, CCDC149, METRN, SSX2IP, KRT8, KBTBD6, MIR4321,
SMARCC1, GSTT1, MINK1, NTMT2, MRGBP, TBX10, CBR1, FAM120A, BTBD1, PIK3AP1, RPS6KA4, PEX10, SCML1, DIS3L2, PTPRC, XTBD1, RBL1, BUD31, CCDC142, H4C13, ANXA5, ARHGEF39, CEP97, ACOX3, FMR1,
SNORD57, ABL1, MIR4449, PLEKHA2, NIP7, FKRP, FEM1B, SNORD56B, CALR3, BZW1, CSGALNACT2, PCNX4, MAPK6, COQ3, GRB2, PSMA4, THAP1, IBTK, ADAT2, ING1, DACT3, CRLF2, BCKDK, RBCK1, LPCAT1,
APPL1, BCL2L2-PABPN1, MVP, MIR3150B, TMEM250, PLGRKT, PDIK1L, EXOC7, MYG1, NLRC3, NUDT16L1, PSMD1, CPSF3, STAT2, MANSC4, ISYNA1, MRPL21, RNF150, SGCA, RIN3, CA5B, RGS3, NUDCD3, SNORD96A, C3orf62,
HOMER2, DDX1, DDX3X, PAPOLG, GPHRA, SPRY4, RGS19, NTN4, BRIP1, CNOT10, LOC728752, POU2F3, CHAF1B, MIR18A, MIR3917, RHOA, GPR18, MSL1, STRAP, MEN1, SHB, LETM1, DEF6, CPSF2, CATSPERZ,
CFAP276, FCHSD1, IMPDH2, SYNGR2, SNORD12C, NDUFA9, KIR3DX1, C11orf96, RRM2, PIK3C3, MS4A7, CDK5R1, SNORD2, MIR4442, PARM1, PFKL, SF3B5, CD72, BHLHE22, INTS8, RBBP5, RPA1, MIR937, CEP95, DNAJC9-AS1,
ANAPC15, SELENOK, AGO3, RBM6, CC2D2B, CATSPER4, SNN, IL15RA, DUSP11, RAD21-AS1, KATNBL1, BASP1-AS1, ADAM23, CMTM4, NME1-NME2, CKAP5, SGSM3, ACP2, LOC63930, CHTF18, MEPCE, GDE1, HSDL2, PTMA, SH2D5,
OXNAD1, ANKRD17, ARL6IP5, SNW1, SEL1L, CDK17, JMJD8, AUP1, EPS15, CGB2, CHPF, NHLRC1, NRBP1, GPHRB, RFNG, EGR1, RPS26, PBX4, ARHGAP1, RND2, CTPS2, LRRC8C, RNF149, SUMO1, KXD1,
LOC100505666, RTN3, NYAP1, MIR4498, INPP5K, RER1, RECQL, TSLIG2, MCRIP1, SLC35F6, TAF1D, HMCES, MTR, EBF1, AGAP2, MYEF2, AURKAIP1, MRPL4, SEPTIN1, FAM53A, PSMD3, AFG3L1P, RAB28, SNORA70B, HECTD3,
FBF1, PACRG, CDKN2B-AS1, MIR3651, PLEKHG1, HSPB1, LY86, BMS1P4, RUNDC3B, IL27, RBM34, MED8, CILP2, ESD, RHOV, GEMIN2, LTBP1, POGLUT1, RECQL5, RMDN1, SPATA4, ANKS1A, MIR4734, FCGBP, NMD3,
BMAL2, C1QTNF1, ADAM8, RPS27A, FSTL3, TSLIG3C, LAPTM5, INSRR, MLF2, KCNH4, DOK4, MYO1D, ARHGEF6, CCNE2, LOC150776, ERCC3, MAP3K11, MED13L, MRPS30, SF1, FCRL2, GABARAPL1, SCRN1, CLEC2D, ILF3,
KSR1, RAMAC, FAM124A, CUL1, JAGN1, C9orf78, OXSM, EPHB3, PSME3IP1, LOC284080, TFPT, RNF113A, ATP5MF-PTCD1, CCDC97, PRH1-PRR4, PDZD8, NEK6, MTDH, SNORD47, B9D1, EMD, CHERP, CATSPERD, ETV7, HAND1,
HCFC2, HSD17B14, NEO1, ACSM5, MARCHF6, COX15, PREPL, NDUFA13, MPZL1, ISM1, EAF2, PRPS2, CITED4, TEX261, MYL12B, POFUT2, GINS2, SLC25A42, TAOK1, ASB8, PXMP2, MIR497, TARS3, GSTP1, CDT1,
CCT6A2P, LUC7L, ABCA11P, ABCA10, OSTN, DLX3, CCDC24, ATG7, GPS1, LOC100505658, SRA1, CCNK, PLEKHG4, PUS3, H3C10, DYNLT4, HIP1R, GLMP, OBI1, STPG1, CTRB2, GRAP2, RASGEF1B, MFSD2B, TIGD6,
RDH14, SIGLEC17P, ENTPD7, DAG1, LOC100506713, MTERF1, HIGD2A, NAA30, MTERF2, VCF2, PPP3CA, RPS6KB1, ACRBP, SLC10A2, IL6, AP3S1, IZUMO1, RANBP3, IER3IP1, GPD1L, KCNA6, EHBP1L1, EAF1, FBXL19-AS1, PLEKHH3,
MIR4491, DUSP14, TEN1, ALG9, RAPH1, PSTK, SNORA18, FEZ2, MIR138-1, MIR759, MIR4802, ETS2, ITPRID2, SLC36A2, MAMDC4, TIMM10B, DNAJC10, SRF, RNF170, MPRIP, SLC22A4, MDC1, POLG2, SDHC, SPAG9,
FAM168A, METTL25, RBM12B-AS1, H2AC21, SRP14, GRAMD2A, SLC30A4, GNGT2, SH2B1, LIAT1, DSE, LMF2, NCK1, COMMD3, EMP1, RWDD3, CELF5, SIRAL2, MLKL, HACD3, KIAA1958, GPR65, IPO13, PRKRA, AFF4,
EIF4EBP2, RBM8A, SLC35E2B, ARHGAP21, CLEC7A, ANKRD36B, ATAD2B, TBCK, DGKE, PVRIG, EXOC3, MAP4K4, PSMA3, ORAI1, C9orf43, MON2, KCNA2, MARCHF8, CASP2, EPHX1, DNAJC27, MPHOSPH10, THBS1, MKNK1, MRM1,
SLC44A2, NPNT, RDH10, ASH1L, MYLIP, FUBP3, C10orf55, ATP6V0A2, PRRG2, ASPHD1, MIR675, FZD2, ANLN, GATD1, MAF1, RNF20, ABCC1, RNF4, ARIH1, MYO5A, NCOA2, EBPL, CYB5R2, KCNE1, AHR,
KCNA3, CAPN7, MIEF2, AMDHD2, ADGRE5, GSK3A, C11orf24, CSDE1, OXA1L, COQ9, PHLDA1, AKR1A1, PIK3IP1, EXOSC8, NAA38, LPCAT3, MNDA, BCL11B, FASTKD3, MTMR2, EMX1, SRSF8, SCARB1, PDF, DCUN1D4,
FBXL15, AHNAK, GFI1, MTA3, MRPL13, NUDT12, SH3RF1, SIRT1, ELP5, C10orf88, SIRT3, PPP1R13B, IRAK3, SUPT5H, RNF166, SLC3A2, RHBDD3, RPL17-C18orf32, DCP1B, HYCC2, PPID, GMPR, SLC25A53, C10orf95, AAGAB,
GID8, NR4A3, GRM4, DARS2, LINGO3, RPL37, DDX10, FRMD6-AS1, ATAD3B, ABCB7, HSDL1, VIRMA, SPOCD1, TEX2, ATP6AP2, ANO8, SDHAP3, RBM47, INSL6, S1PR2, LAMTOR3, ITGA3, ITGA1, DRAP1, C18orf54,
PDE4A, AK3, NAA35, GABARAP, C3AR1, RPS7, GOLM2, PTDSS2, MBTPS2, POU2F1, SAYSD1, C1orf162, DOLPP1, DPH2, RPRML, GALT, AXDND1, MIR9-1, ATP9B, SEC61G, COMMD6, MPV17L2, ARMCX6, NFU1, BRD8,
ASB13, PARP3, STBD1, RSPH4A, SNORD100, MRPL55, KDM4B, RALY, CPSF4, COG1, ICE1, PNPLA6, MIGA1, SLTM, NDUFAF2, IL18RAP, GLUL, LOC100505478, OIP5, CPOX, FAM184A, ADAM28, RETNLB, C16orf54, PMM1,
NTNG2, SQLE, ADISSP, CCL20, H1-4, MIR3687-1, ARL2BP, BATF, AGO1, COX6B1, HMGN3, LMO4, ITPK1, SNRNP25, SH3BGR, KLHL2, ARHGEF2, NDUFV3, HMGB1, SEC22A, DVL3, PFN4, ERCC2, GNPNAT1, RETREG1,
SMNDC1, KAT8, ITGB7, MRPL15, ATP1A1-AS1, SGTB, TAMALIN, MAN1B1, RBMX2, PILRB, DBF4, DDX21, MLLT1, SNORD89, FAM241A, TAF9B, KDM1B, MCU, PRPF40A, MAPRE1, RRP1B, DIS3, HMGN5, LHFPL6, DGCR2,
INSIG1, ADCK5, KRT19P2, RB1, TATDN3, SFMBT2, MIR301B, DNAH10, OSGIN2, FBXO22, CPNE3, RRAD, NXT2, ADRA2A, PREX1, MYO6, ELOVL6, RNFT1, SMG6, ARHGDIG, SNORA80B, MIR4773-1, PRR34, CKAP2L, AANAT,
CIRBP-AS1, DNAJB5, ABCF3, C16orf78, MMUT, NOL3, BAK1, LOC155060, ARHGAP5-AS1, LOC100133091, SIAH2, TDP2, KIF21B, ACAD8, DDX5, CELSR3, CIT, BYSL, GARS1, INHBE, PIP5KL1, FBXO30, MOB3A, RPL35A, LOC284950,
SLC2A4, H3C8, ACTMAP, REV3L, CNEP1R1, DFFA, ADAMTS12, IER3, PARP2, FUT2BP, BRD1, ALKBH7, CERK, H2AC20, PPP2R5E, LOC100287944, P2RY11, SNORA67, GATAD2B, MTX1, ARL5A, SAC3D1, HNRNPD, MT1X, RPL32,
MBD1, SGPP1, MMRN2, PI4KA, JARID2, PRR11, BSPRY, LRRC59, BRICD5, LOXL3, MICAL3, CCDC85A, HPF1, INO80B-WBP1, CSNK2A2, CDC25B, METTL25B, COMMD2, LINC00518, DENND11, MIR1293, KTI12, CDIPT, CDC42EP2, RGS6,
EGLN2, FAM161B, KIF22, ATP10D, DOK7, SRRM1, CIPC, INTS1, PTGIR, DYNC1I2, CNTNAP1, NCOR2, CAVIN3, SLC26A4, AP4B1, EGR4, MIR766, MIR1245B, LOC100130992, PYROXD2, RIMKLB, PAPSS1, PHLDA3, WASHC2A, PRDM10-DT,
IPO4, ANKLE2, CLPSL2, CCDC43, KICS2, CAP1, SNRPD3, HERC6, DBR1, SIK1, HIVEP2, SLC29A1, AIFM2, PDS5A, PRICKLE3, ABL2, MAK16, PRAF2, KBTBD7, MIR941-4, MRPS24, PSMA7, PSMD12, GDF11, MMP25,
DNAH8, PGAM1, ELAVL3, MIR615, RPL11, EIF6, SMCHD1, ACTL10, ARHGEF3, NDUFB10, P2RY8, SPATA6L, RPL39, PLAU, ESCO2, DPP3, ALKBH3, PSMB7, H2AC7, MZF1, KARS1, ARID4A, STXBP5, MZT1, P2RX6,
AQP11, AUH, MIR4471, ARL3, BEND3, ATG16L2, ATG14, TBC1D1, SUN2, GALNT3, EIF5, EXOSC9, SLC2A6, EXT2, RTEL1, CDK11A, TWNK, NOP10, FOXJ3, ST3GAL3, GPR33, CARD9, CAST, GPR68, KANK1,
RPN1, BTD, FAM43A, SECISBP2, CTBP1-DT, NONO, MRI1, PCDHB3, ARPC1B, TACR1, FAM47E, NUDT9, HOXC5, ANKRD2, CAMSAP2, CGN, RADX, CCDC87, SF3B3, PDE4DIP, SNORA78, POLD1, ANO6, REEP2, CXorf65,
FBXL5, PGD, ATAD2, FKBPL, RUNX1, MESD, H2AC16, PAIP2, ORAI3, ARL10, SLC35A5, BRD3, NPTX1, LARS2, PLIN3, SLC6A6, BAHD1, DICER1-AS1, SCARB2, C17orf100, MRPL22, SEC24C, ST7, MANSC1, DGKH,
BZW2, RPA3, SUPT7L, MCEE, RPS10-NUDT3, OR6X1, MUC13, PRR18, HDAC11, TBC1D14, PFKFB2, NIM1K, RIPOR1, MIR663B, SGK3, CSRP2, DNASE1L1, REPIN1, NUBP1, C1orf220, MEOX1, STEEP1, ARIH2OS, HLCS, ME2,
RCC1, RACGAP1, TGOLN2, SEMA5A, AOAH, LAMC1, EEF2K, FAM162A, BCCIP, ITSN1, SEPTIN6, PKIG, BEX4, LYRM7, EXOC4, ACADM, RPL26, SOD2, NFKBIZ, FZD8, EXD1, PLA2G15, NPPB, GPN3, CATSPERG,
NME4, PAQR6, N4BP2L1, MAPK7, PRSS12, CREB3L3, MKKS, GPATCH3, PLEKHH2, EMC4, ARL13B, CCDC18, PM20D2, HIBCH, FLACC1, RERE, ROM1, LRRC27, CARS2, IL2RB, LMAN2L, ACOT8, KLF3, PAAF1, SPNS3,
SLC19A2, FES, MUL1, SACK1D, IPO8, CEP55, ARHGAP11A, SLC9A8, PRICKLE4, DVL2, MYOF, SPCS3, MAPK11, NIPBL, GHDC, CYTH2, PTPA, PAIP1, NR2C2, GRK4, ECD, GSTM1, SAT2, GINS1, AMN1,
NEIL3, ELK1, JOSD2, CH25H, CHAC1, CYCS, CITED2, PPHLN1, APBA3, HOXC10, CLASRP, COPZ1, RABIF, MPC2, AFTPH, PFDN1, CIMAP3, DCTN6, DENND2D, ANTKMT, SNORD38A, SMYD3, NIBAN3, NFE2L2, ITGB3BP,
FLJ36777, ETV6, ASF1B, SCPEP1, C9orf40, JMJD1C, FBXO33, RNF217, SERHL2, PDHA1, PCDHGA11, OSTC, CBX6, ESF1, ABRACL, ZFTRAF1, CTBS, RBBP9, GALNT5, MYO15B, DPM3, RIC8A, TCL1A, NHP2, FSAF1,
DENND4A, ATP5PO, PRR14L, AK2, RPAP2, DNLZ, CTDNEP1, STAT3, PNP, MSRB1, PIP5K1A, FIP1L1, LOC653486, CSTF1, AMER2, AASDH, PEX12, KCNK15, GTF3C1, CEACAM19, SHISA3, PRIM2, MIR223, MIR4470, RPL36A-HNRNPH2,
PLAAT4, REDIC1, VPS50, NXNL1, MDH1, NCSTN, NCKAP5L, KAT5, PRDM1, MIR425, E2F1, CRKL, AARS2, FBXL22, LRP5, BACH2, SNX19, SCFD1, SGTA, SLC7A5, PYCR1
